THBS2
Homo sapiens, Enrichr library BioPlex 2017

Set type: proteins that physically interact with the named protein or belong to its complex
Resource: http://bioplex.hms.harvard.edu/

Genes (11):
- ZWINT (ZW10 interacting kinetochore protein)
- PPP1R21 (protein phosphatase 1 regulatory subunit 21)
- EDEM2 (ER degradation enhancing alpha-mannosidase like protein 2)
- AP1G2 (adaptor related protein complex 1 subunit gamma 2)
- B3GLCT (beta 3-glucosyltransferase)
- DPY19L1 (dpy-19 like C-mannosyltransferase 1)
- ZNF696 (zinc finger protein 696)
- DPY19L3 (dpy-19 like C-mannosyltransferase 3)
- FOXF2 (forkhead box F2)
- THBS1 (thrombospondin 1)
- PIGA (phosphatidylinositol glycan anchor biosynthesis class A)
